Organism: Caenorhabditis elegans
Source: WormBase anatomy annotations

Genes expressed here (1):
- lin-12 (lin-12/Notch intracellular domain): WBPaper00002277

Structure: Z4.aappp
post-embryonic cell of pedigree Z4.aappp
Identifier: WBbt:0007749
Parent terms: is a post-embryonic cell
